hsa-miR-302a
Homo sapiens, Harmonizome dataset TargetScan Predicted Conserved microRNA Targets

Link: http://www.targetscan.org/cgi-bin/targetscan/vert_70/targetscan.cgi?mirg=hsa-miR-302a
Set type: microRNA
Association: target gene-microRNA associations predicted using conserved miRNA seed sequences
Measurement: association by computational motif search

Genes (838):
TGFBR2 CROT CD44 A1CF GPM6A KDM1B ZC3H13 PHKA1 SETBP1 VDR EEIG2 LRP2 PLEKHS1 SASH1 ZNF292 TMEM170B DYRK4 TSEN34 MPC1 UBE2B PDIK1L LRIT1 HIF1AN LATS2 PRDM8
MARCHF5 MTCH2 ZBTB5 MCCD1 PRDM4 ARHGAP30 ELAVL2 ASF1A CUX2 PARP8 TOX FGD4 LEFTY1 C2orf69 DDHD1 ASF1B TMTC2 SI DCX TIPARP MTUS1 ATF6B SLC14A1 ZNRF3 PAK5
EDNRB STK17B NHLRC2 DPP8 ST3GAL5 GALNT3 C9orf72 RSBN1L LAMA3 HIPK3 ACTR8 RAB11FIP5 LEFTY2 RDX KAT2B RPS6KA3 UNC80 MBD2 SHROOM1 RSRC2 ISM2 BTG1 ASAP1 NR2C2 POLK
ZNF473 RASSF2 RELA LHX6 PBX3 SNRK MKNK2 TRIP11 MYCN ANKRD50 STRIP2 DCAF12 EXPH5 GPR6 NFYA ZFYVE26 DUSP2 DENND5B ZNF260 ZBTB11 HMBOX1 JPT1 IRF2 SENP1 RAD18
TMEM100 TWF1 LCOR NFIB AKAP5 ARHGEF17 SSX2IP GNPDA2 WDR26 SAR1B RRAGD GPR12 RNF180 TNRC18 TIAM1 TAGAP PRRG1 PTPDC1 TRIM66 PLCL1 ITGB3 HS3ST4 ITFG1 ATAD2 PIP4K2A
MSANTD4 DYNLT3 PBK IRAK4 SYDE1 AHR ISM1 RBL1 FOXO3 NCOA7 VSX1 FZD3 IFNLR1 CXCL14 KPNA2 VLDLR FMR1 RGMB RALGDS PCGF5 RSBN1 RGMA ZNF25 BNIP3L PHC3
TRIM36 RYR2 REST AMER2 LYST SPOP RNF6 GALNT17 DERL2 GPR146 SRSF12 TP73 E2F5 PPP3R1 TRAPPC14 IRF9 CDCA7 TFAP4 BCL6 UNK E2F7 GOLGA1 PPARA CFL2 EIF2S1
SYNC AHNAK PKD2 TLCD3A RBMS2 FOXL2 FYCO1 INTS6 PRR16 TIMP3 CYP26B1 PDCD4 MNT OTUD1 STX16 ANO6 JRKL DCAF7 WDR37 USP24 LCORL ARHGEF3 MED12L BARX2 HAUS8
PGBD5 ZNF597 WDCP CMTR2 SYNPO2 SOS1 PLAGL2 USP42 PFKP TET1 SLAIN2 MKRN1 TCF7L1 MFN2 RAB22A SUCO MXD1 ARID5B SLITRK3 SAMD12 AK2 MAP3K2 NOL4L TAPT1 DMTF1
UBN1 OXR1 CORIN SDC1 DNAJA2 NPAS3 FBXL4 SNX9 ZNF367 FAM219B BCL6B POPDC1 ACBD5 ZNF800 KMT5C LMO3 MYO1D NR2C1 ESR1 HCFC2 TP53INP1 ECT2 ZFPM2 ZBTB33 ADRB1
MCL1 PLEKHA3 IPO7 MLLT6 FGD5 NHLH2 NR4A2 CNN1 MEF2C CRIM1 ZNF566 ACSL6 SLC16A6 ZBTB21 SRPRB ST8SIA2 FRMD4B REEP3 TSHZ3 UBE2Q2 UBE2W CXCL12 SLC22A23 CXCL8 SNX21
SHCBP1 ITGB8 NR2E1 GUCY1A1 SLC33A1 PCDH7 SLC39A6 SPRYD3 C2CD2 SIK1 ST3GAL1 SNX8 C3orf18 ZMYND11 CHN2 ZNF148 FOXJ3 ARHGEF10 EPHA2 IQSEC1 HNRNPUL2 CLIP4 NTN4 GGACT MINK1
HLF KIF26B YTHDF3 TAOK2 KCNJ8 RPS6KA6 LUC7L2 DRD1 PTCHD1 ZBTB44 ITPRIPL2 TCEAL1 LCLAT1 HAUS6 TSHZ2 BAMBI QTMAN ZBTB7A TMUB2 PAG1 ZNF2 FSTL5 PAM NHSL3 TMCC1
UBE2J1 SYTL4 TMEM123 RND3 TNKS2 EFCAB5 SPOPL GDF11 CTSA FOXF2 CYBB SUV39H1 GNB5 CDC23 RPS6KA1 PHACTR4 SLC40A1 KLF3 GNG12 SCN5A TXNIP ADAMTS18 RELL1 CDC40 ARHGEF7
WFS1 RAB8A ABCA1 METAP1 SMAD2 PPP6C EGLN1 STXBP5L GOLM2 PALS1 CELF2 MMP24 ZC3H12C PIGA MEX3A ZNF12 ADAM9 LYSMD3 NECAP1 SMARCC2 POLQ SCD5 ERI1 RASGEF1A PRRT2
KIAA1549 APP PRMT6 WDR20 RHOC SKIDA1 MARCHF8 SH2D5 CIPC TARDBP RTN1 ABHD3 TRPV6 ARL4C FZD6 GPR180 LEF1 UNKL FBXO11 IRAK2 USP53 MAP3K1 KMT2C SNX5 TLX1
RABEP1 ERICH3 NFATC3 PLSCR4 AFF2 PPP1R37 CORO2B PDCD1LG2 EMSY GALNT10 MRPS25 LHX8 RSF1 INO80 RAPGEFL1 GLIS3 HNRNPUL1 IKZF2 ARID4A KCNMA1 CMPK1 GAB2 POLR3G GPR137C TOX3
ESRP1 SRCIN1 RECK SLC16A12 ASXL2 SLC16A9 MBNL2 KLHL28 TLE4 CRTC2 SYAP1 TMEM64 NHLRC3 TRAPPC2 PTGDR ZKSCAN1 TNFAIP1 SLC46A2 PKN2 PTPN21 ZNFX1 RAPGEF2 SS18L1 RBM25 CAMTA1
IGDCC3 RNLS ARID4B SLC25A27 CEP128 MFAP3L ZDHHC8 ITGB4 POU6F1 RNF216 SLC46A3 ULK1 DCUN1D1 JAZF1 RORB FRMD4A RIMKLA SYDE2 TUSC3 TRIM8 TMEM167A PRDM16 AKTIP TRIM44 RB1CC1
CYBRD1 ANKRD13C TP63 MYLK ZFPM1 CUL3 TXLNA BORCS7 BSCL2 NEK9 NKX3-1 TRPS1 STK38L RNF38 KIF3B SLC35E1 ZFTA CHAF1A ASH1L IMPG2 FAT4 TMEM25 ANKRD54 FMNL3 QSER1
BICRAL ORMDL3 SQSTM1 PFN2 MYT1L TANC2 HDAC4 HOXB13 MIER3 CCDC88A ZNF362 OCRL MCM3 RGL1 MBNL1 FAM78A LRP8 MICAL3 UVRAG ZBTB9 KREMEN1 LMX1A FOXJ2 ATP2C1 AKT1
PAFAH2 P2RX4 RETREG3 TBCEL RAB5C CDK2 ZNF385A DKK1 DPP3 UPF3A SLC49A4 BRMS1L TRIR SAMTOR NELFE CPEB3 AJUBA TVP23B DAZAP2 BCL11B CCND2 MTF1 BNC1 PSD3 IRX4
SLC2A4 UBASH3B OTUD7B RBM33 GLS HOOK3 MAP3K14 GDA CC2D1A HP1BP3 ZRANB1 RAB6A TRIM2 ZNF512B ANAPC16 SCN2A PKD1 ARHGAP29 DNAJC27 ARL4A ENDOD1 CDK19 ZNF180 SLC22A5 HOXB3
RAD23B KPNA1 RPS6KA2 PHLPP2 ARHGAP24 PHYHIPL EPHA5 FGF9 RAPGEF5 B4GALT6 KANSL1 YOD1 WIPF2 ZNF697 SETD7 TET2 KLHL18 PDK3 TBC1D8B TBC1D20 BLCAP DCDC2 FAM117A KLHL15 TOB2
MARK2 RHO SPRED1 TTPAL ABRAXAS2 SLC6A9 CPEB2 SYNRG HIVEP2 TCF20 ACTR1B OSTM1 NR2F2 EZH1 TRHDE CDV3 INHBB ELOA ARX PHF6 ARHGEF18 MIGA2 APBB2 BAHD1 MAP3K11
NFIA PLAG1 ZBTB43 AGFG2 OSBPL5 TESK2 SYT14 ALKBH5 TET3 IRF2BP2 UBE2R2 AGO1 FBXO41 PPP1R10 PPARGC1B PURB NEUROD4 TVP23C LRP4 USP46 ZBTB41 TRAFD1 MSL1 JOSD1 CCNJ
EFNB3 UTP25 TUSC2 BCL7A WDR45 CREB5 SIPA1L3 NCOA3 HS2ST1 NAPEPLD MAP1B ASB1 TNS1 RAB11A ZNF436 OSBP2 CCND1 ZBTB18 SLC6A15 DPYSL5 PXYLP1 HK1 SIRPA CRK ABI2
ERO1B ZFP91 BMPR2 AP1M1 SNTB2 CREBRF E2F1 CUX1 UBE3A WEE1 MIB1 CNNM3 NR4A3 TRERF1 PEAK1 DGKE KDM2A MTMR3 CFAP44 CPEB4 PAK2 VEGFA PPP1R9A ZMYM2 TP53INP2
ELK4 ALX4 FEM1C MBNL3 ZFHX4 AEBP2 SNX30 ZBTB47 GATAD2B RUBCN CYB561D1 PSEN1 E2F2 HEG1 ZNF518A PRKACB KLF12 ZFP3 STK40 MYRF ATG7 ERBB4 SP3 APC SLC9A2
INO80D FNDC3A CORO2A FOXP1 GIGYF1 NNAT ANKRD52 EIF5 DNAJC9 CAMSAP1 NRARP TENT5C RUNX1 RUNX3 CERS6 KSR2 TAL1 MYBL1 LYRM2 TTC9 CDC25A CREB1 EFNB2 PTPRD PDLIM5
LYPD6 UBN2 FBXO10 LARP4 KMT2A PLXNA1 FOXK2 OPCML HMGXB3 ZNF862 BLTP3A AGPS BCAT1 AAK1 SBF1 AGAP2 POU2F1 ATXN7L1 ANKRD13B PLCXD3 TTC33 NUFIP2 YPEL2 PLEKHM1 PCBP3
ATP2B2 HAPSTR1 DCUN1D5 EPHA7 IP6K1 ACVR1C GPC6 ABL2 LIF GRHL2 TAOK1 SLC24A2 KIAA0513 ATXN1 BCL11A TNRC6B VAPA EIF4B FAM168B SBNO1 DLGAP2 TNRC6C CDH6 RAB11FIP1 CADM2
BNC2 ZFX PAN3 BTBD7 KLF13 E2F3 ZNF236 GFAP UHMK1 ETV1 RUNX2 KCNA1 ZNF652 DCANP1 NALF2 PIK3R3 SCRT2 MAML1 GATC IGF2BP1 RORA ST8SIA3 BCL2L11 SLC38A1 PRRX1
ZCCHC24 FRS2 SEC62 HIP1 LONRF2 EEIG1 CTDSPL BTBD9 MDM4 NLGN2 HIC2 CNOT6 ZDHHC9
